Transcription factor: ZKSCAN4 (zinc finger with KRAB and SCAN domains 4)
Species: Homo sapiens
Database: ChEA3 tissue library, prostate
Content: genes co-expressed with the factor in samples of this tissue

Co-expressed genes (300):
BNIP1, TOB2P1, ZNF815P, FARS2, TIGD4, FKBPL, RPLP1P6, CFAP184, UFSP1, ZBED8, PARL, NHLRC1, XTBD1, PRADC1, BLOC1S4, PEX39, LTC4S, GDF9, ATP6V1G2, COPS4, R3HCC1, WDR53, LRRC73, ZMAT2, SMIM20,
SPATA9, CCDC51, C6orf52, HARS2, ZSCAN21, COX17, HESX1, ZNF879, MRPL33, CCDC126, SSC4D, HMGB3P22, CCDC121, TRMT10A, MRPL9, PSMD4, NDUFB3, GPR150, ABT1, TTC1, RPL26L1, HAX1, YAE1, TIGD6, LNP1,
ZBED8L, HSF2, NCBP2AS2, HPF1, RP11-38C17.1, AC004967.7, IRX2-DT, FAM220A, MRPL1, APOM, TBCA, NEU4, AC010468.1, MAD2L1BP, RPS23, FAM50B, SHLD3, UQCRQ, TMIE, TPI1P2, UQCC5, AFP, ZSCAN16, COQ2, AL358852.1,
KRT8P12, COPS9, DNAJC19, RIOK2, CHCHD2, RPIA, EIPR1, XRCC4, ETNPPL, MAIP1, EEFSEC, KGD4, LMAN2, COXFA4, ZBTB49, ZNF622, ZNF603P, IRF5, RFESD, LAMTOR4, ZKSCAN8P1, NDUFC1, TIGD2, NDUFB5, RTN4IP1,
SLC25A20, MRM2, HSD17B8, NDUFA2, NDUFAF4, TMA7, TIMMDC1, RGS14, RP11-395C3.1, RP11-379K17.5, TXNRD3, ATP5ME, CCDC71, C5orf15, SNRPE, ATPSCKMT, ADRA1B, CETN4P, SERF1B, TTC23L, TMEM242, OXSM, SH2B2, MACIR, ZNF300P1,
TRMT61B, BTF3, THAP1, DTNBP1, RPS14, METTL18, RHOQP1, PTRHD1, MTLN, SLC25A38, SPRTN, PRSS45P, NDUFS4, TMEM177, ROPN1L, MRPS9, FOXD4L1, RPL24, VPS72, ZBTB9, TOMM40L, DDX1, RPS12, MED7, F12,
THAP9, PCDHB18P, GRSF1, PCMT1, NKAPL, USP39, PSMG3, RDH14, WBP1LP2, SDE2, NME5, POLE4, LTAP1, SNX2, TRMT10C, NDUFB2, SRPRB, TSPAN17, SNAPIN, RPSAP9, MAGEF1, WDR46, BBS12, ZNF212, DPY30,
DBR1, RASL11B, ZNF425, SHOX2, ZSCAN9, POC5, ASTE1, UGT3A2, TMEM183A, ZNF354A, RP11-163O19.8, AC011380.8, COA6, ELP6, RP11-15K19.2, SPR, PINX1, NDUFB4, MTRES1, CDK5, RPL9P8, PELO, RPS3AP5, HADH, POLR2H,
FAM114A2, TBCC, TM4SF19-DYNLT2B, AC013264.1, MRPL44, CYB561D2, ATRAID, MON1A, SMN2, SF3B5, GPANK1, ARPC4, FBXO45, RAB10, RP11-111K18.1, SETD9, CHCHD6, PSMB4, NKX3-2, MRPS24, ARMC2, MRPL35, RPS7, TRAIP, HMCES,
ARV1, GTF2E1, STBD1, CCDC110, LRRC14B, RPP25L, UBE2D2, CDC23, HYAL3, RARS1, SMIM19, FAM174A, RP11-490G8.1, ISOC1, DPM3, ZC3HC1, RRP9, OSBPL11, MALSU1, LANCL2, COX7C, AC008592.3, PDHB, MAP6D1, WRNIP1,
SAMTOR, ANAPC10, SDHAF3, ZNF79, MORN2, TUSC2, ZNHIT2, ZUP1, CPSF3, PCYOX1L, KDM1B, MRFAP1, RNF113A, CHAC2, RUVBL1, GCA, ARF5, KATNA1, HEXB, ABCF3, SF3B6, ZNF391, CYREN, HINT1, RP11-281O15.7,
CTC-428G20.1, AC069257.6, IMMT, SLC34A1, CLDN22, PCCB, SMN1, PSMB1, KBTBD8, ACTR8, MLF1, PMVK, IMPDH2, BOLA1, SHISA4, HELQ, C8orf48, RP1-199J3.5, TRMT1L, SUCNR1, COQ3, ZCCHC10, MDH1, ZNF416, CPOX
